Organism: Mus musculus
Source: Mouse Genome Informatics, Mammalian Phenotype annotations of single-gene genotypes

Genes whose perturbation gives this phenotype (3):
- Cdk10 (cyclin dependent kinase 10): Cdk10<tm1.2Kald>/Cdk10<tm1.2Kald> PMID:28886341
- Hoxd1 (homeobox D1): Hoxd1<tm1Ddu>/Hoxd1<tm1Ddu> PMID:11511348
- Hoxd3 (homeobox D3): Hoxd3<tm1Mrc>/Hoxd3<tm1Mrc> PMID:7910549; Hoxd3<tm2Mrc>/Hoxd3<tm2Mrc> PMID:10688203

Phenotype: absent odontoid process
absence of the large protuberance that projects upward from the cervical axis, around which the cervical atlas rotates
Identifier: MP:0010730
Parent terms: is a abnormal odontoid process morphology
